Hypotrichosis simplex
Homo sapiens, DisGeNET, all sources

UMLS: C1854310
Class: Disease or Syndrome

Score 0.3 or more (7):
APCDD1, LPAR6, LIPH, LSS, RPL21, SNRPE, DSG4

Score below 0.1, mostly text-mined (30):
CDSN, CCN2, BDNF, ERBB3, GALNT3, NRG1, HNRNPH3, IFI27, IFNG, IL6, CXCL8, IL10, MC1R, MYD88, NME1, PSMD9, CCL2, TGIF1, TLR4, PRDX6, ZNRD2, DCTN6, TMED7, GHRL, CSMD1,
PTPN5, TICAM2, TMED7-TICAM2, LMBR1, H3P23
